Organism: Homo sapiens
Source: Harmonizome dataset InterPro Predicted Protein Domain Annotations
Set type: protein domain
Association: protein-protein domain associations by sequence similarity to domain signatures
Measurement: association by computational motif search

Genes (21):
AGGF1, CHERP, CMTR1, GPANK1, GPATCH1, GPATCH11, GPATCH2, GPATCH3, GPATCH8, GPKOW, NKRF, PINX1, RBM10, RBM17, RBM5, RBM6, SON, SUGP1, SUGP2, TFIP11, ZGPAT

Gene list: G-patch domain
Link: https://www.ebi.ac.uk/interpro/entry/IPR000467
